Disease: Impaired oropharyngeal swallow response
Species: Homo sapiens
Database: DisGeNET, all sources
UMLS: C4477013
Class: Finding

Score 0.1 to 0.3 (6):
BRAF, COL6A1, PMP22, TAF1, PLAA, NGLY1
